Organism: Homo sapiens
Source: Human Phenotype Ontology gene annotations

Genes with this phenotype in their diseases (1):
- NGLY1 (N-glycanase 1): congenital disorder of deglycosylation 1 (OMIM:615273, 12/12)

Phenotype: Reduced brain glutamine level by MRS
An decrease in the level of glutamine in the brain identified by magnetic resonance spectroscopy (MRS).
Identifier: HP:0030980
Parent terms: is a Abnormal brain glutamine level by MRS
